Regulator (lncRNA or gene): lncOGFRP1
Species: Homo sapiens
Database: LncTarD

Positively regulated targets (1):
- SNAI1 (snail family transcriptional repressor 1): Cervical cancer, cell proliferation(+);cell migration(+); PMID 31512281
